GAS2L3
Homo sapiens, miEAA, NPInter mature

microRNAs (4):
- hsa-miR-190b-5p
- hsa-miR-154-3p
- hsa-miR-361-3p
- hsa-miR-190a-5p
